Organism: Caenorhabditis elegans
Source: WormEnrichr library GO Biological Process AutoRIF
Set type: genes linked to the term through PubMed papers that mention both

Genes (44):
- aak-2 (5'-AMP-activated protein kinase catalytic subunit alpha-2)
- age-1 (Phosphatidylinositol 3-kinase age-1)
- atf-7 (Transcription factor atf-7)
- cdc-42 (Cell division control protein 42 homolog)
- cdk-8 (Cyclin-dependent kinase 8)
- cic-1 (Cyclin-C)
- daf-1 (Cell surface receptor daf-1)
- daf-16 (Forkhead box protein O)
- daf-18 (Phosphatidylinositol 3,4,5-trisphosphate 3-phosphatase and dual-specificity protein phosphatase daf-18)
- daf-2 (Insulin-like receptor subunit beta;Protein kinase domain-containing protein;receptor protein-tyrosine kinase)
- daf-28 (uncharacterized protein)
- daf-7 (Dauer larva development regulatory growth factor daf-7)
- dpy-22 (Mediator of RNA polymerase II transcription subunit 12)
- F46C5.9 (WD_REPEATS_REGION domain-containing protein)
- hlh-30 (Helix-loop-helix protein 30)
- hpo-11 (Protein kinase domain-containing protein)
- hsp-4 (Endoplasmic reticulum chaperone BiP homolog;Heat shock 70 kDa protein D)
- ins-6 (putative insulin-like peptide beta-type 5)
- let-19 (Mediator of RNA polymerase II transcription subunit 13)
- let-23 (Receptor tyrosine-protein kinase let-23;receptor protein-tyrosine kinase)
- let-363 (Target of rapamycin homolog)
- let-60 (Ras protein let-60)
- lin-1 (ETS domain-containing protein)
- lin-3 (EGF-like domain-containing protein;Protein lin-3)
- lrk-1 (Leucine-rich repeat serine/threonine-protein kinase 1)
- mel-26 (Protein maternal effect lethal 26;Protein roadkill)
- mev-1 (Succinate dehydrogenase cytochrome b560 subunit, mitochondrial)
- mpk-1 (Mitogen-activated protein kinase mpk-1)
- mrck-1 (Serine/threonine-protein kinase mrck-1;non-specific serine/threonine protein kinase)
- mxl-2 (Max-like protein homolog 2)
- nhr-62 (NR LBD domain-containing protein;Nuclear hormone receptor family member nhr-62)
- nsy-1 (Mitogen-activated protein kinase kinase kinase nsy-1;mitogen-activated protein kinase kinase kinase)
- pek-1 (Eukaryotic translation initiation factor 2-alpha kinase pek-1)
- pha-4 (Defective pharyngeal development protein 4)
- pmk-1 (Mitogen-activated protein kinase pmk-1)
- sek-1 (Dual specificity mitogen-activated protein kinase kinase sek-1)
- ser-5 (G-protein coupled receptors family 1 profile domain-containing protein)
- skn-1 (BZIP domain-containing protein;Protein skinhead-1)
- sma-2 (Dwarfin sma-2;MH2 domain-containing protein)
- sur-2 (Mediator of RNA polymerase II transcription subunit 23)
- swsn-4 (SWI/SNF chromatin remodeling complex core catalytic subunit swsn-4)
- tir-1 (ADP-ribosyl cyclase/cyclic ADP-ribose hydrolase;NAD(+) hydrolase tir-1;Sterile alpha and TIR motif-containing protein 1)
- tln-1 (FERM domain-containing protein;I/LWEQ domain-containing protein;Talin central domain-containing protein)
- xbp-1 (X-box-binding protein 1)

Gene set: activation of protein kinase activity (GO:0032147)
